Organism: Homo sapiens
Source: Gene Ontology annotations
Aspect: cellular component
Evidence codes: IBA biological aspect of ancestor

Genes annotated directly (1):
- TRAPPC5 (trafficking protein particle complex subunit 5): part of, IBA

GO term: TRAPPI protein complex
A complex that tethers COPII vesicles at ER-Golgi intermediate compartment. Its role in this part of the vesicular transport may start at the ER exit sites. Binds to a component of the COPII coat. In yeast it includes the following subunits: Bet3 (as homodimer), Bet5, Trs20, Trs23, Trs31, Trs33 which are regarded as the core subunits of all TRAPP complexes in yeast.
Identifier: GO:1990070
Synonyms: TRAPP core complex
Parent terms: is a TRAPP complex; part of endoplasmic reticulum-Golgi intermediate compartment
